Organism: Homo sapiens
Source: Human Protein Atlas

Genes (757):
A1BG, AAGAB, ABAT, ABCA12, ABCC8, ABHD11, ACAA1, ACAD8, ACADSB, ACMSD, ACOX3, ACP3, ACSF2, ACSM1, ACSM3, ACSS1, ADAMTSL5, ADCK2, AFF3, AFMID, AGR2, AGR3, AKR7A3, ALCAM, ALDH3B2,
ALOX15B, ALOX5, AMBP, ANAPC2, ANKRA2, ANKRD30A, ANKRD30B, ANKRD49, ANKZF1, ANXA9, AP1G2, AP1M2, AP1S1, APEH, APH1A, ARFGAP2, ARFGEF3, ARFIP2, ARHGAP39, ARHGAP40, ARHGAP8, ARHGEF16, ARHGEF37, ARHGEF38, ARRDC1,
ARSD, ARSH, ASB6, ASCL2, ATG16L1, ATG4D, ATP13A1, ATP2C2, ATP6AP1, ATP6V0B, AUTS2, AZGP1, AZU1, BAIAP2, BANP, BATF, BBOX1, BCAS4, BCKDHA, BCL2L12, BICDL2, BIK, BNIPL, BPIFB1, BRAT1,
BSPRY, BUB3, C11orf52, C16orf46, C19orf47, C1orf210, C2orf15, C2orf72, C2orf92, C3orf52, C9orf152, CABP4, CACFD1, CACNA1D, CACNA1F, CACNA2D2, CACNG1, CACNG4, CAMSAP3, CANT1, CAPN13, CAPN8, CARD14, CARD19, CASZ1,
CBLC, CCAR2, CCDC12, CCDC149, CCDC157, CCDC170, CCDC183, CCDC24, CCDC40, CCDC57, CCDC74A, CCND3, CCNG2, CCNL2, CCNO, CDK5RAP1, CELSR1, CELSR2, CENPX, CEP15, CEP70, CEP85, CERS4, CFAP119, CFAP46,
CFAP61, CFAP68, CFAP99, CHAD, CHDH, CHPT1, CIAO3, CIRBP, CITED1, CLBA1, CLDN3, CLDN7, CLGN, CLN3, CLPSL1, CLPSL2, CMTM4, CNDP2, CNKSR1, COASY, COL28A1, COMT, COQ4, COQ6, COQ8B,
CORO2A, CPT1B, CRACR2B, CRB3, CREB3L4, CROT, CST9, CTNND2, CTXN1, CUTA, CYB5R1, CYSRT1, CYTH2, DBNDD1, DCAF11, DCDC1, DCDC2, DDR1, DDRGK1, DEAF1, DEDD2, DEGS2, DGKD, DHCR24, DLG5,
DLX3, DNAAF1, DNAAF3, DNAH5, DNAH7, DNAI1, DNAJB12, DNAJC12, DNAJC22, DNAL4, DNALI1, DPH1, DPM2, DRC10, DRG2, DUS1L, DUSP15, DYNC2I2, DYNLRB2, E4F1, EAPP, EBF4, EDC4, EEF1A2, EFHD1,
EFNA4, EIF2B4, EIF2B5, EIF3G, EIF4EBP3, ELAPOR1, ELMO3, ELOVL2, ELP2, EMC10, EMC9, ENKD1, ENPP5, EOLA1, EOLA2, EPB41L5, EPCAM, EPS8L1, EPS8L2, ERBB2, ERBB3, ERBB4, ERO1B, ERVK3-1, ESR1,
ESRP2, ETHE1, FAAH, FAAH2, FAM110A, FAM174B, FAM221B, FAM234B, FBN3, FBP1, FBXL8, FBXO32, FBXO41, FBXW4, FBXW9, FER1L5, FGFR4, FLNB, FMO5, FOXA1, FRMPD2, FSIP1, FUT3, FXYD3, FYB2,
GALE, GALNT6, GALNT7, GCAT, GDAP1, GJC3, GLOD5, GMPPB, GNMT, GOLM1, GOLT1A, GPANK1, GPATCH3, GPHRA, GPM6B, GPR108, GPR39, GPRC5C, GRAMD2A, GRB7, GRIK1, GRIK5, GRIN1, GSS, GTF2IRD1,
GTF3C2, GTF3C5, HAUS8, HCAR1, HDAC11, HDGF, HDHD3, HEPACAM2, HGD, HGFAC, HID1, HINT1, HMG20B, HOMER2, HPN, HPS1, HPS5, HRAS, HSBP1L1, HSD11B2, HYDIN, IDH2, IFT122, IFT140, IFT88,
IGDCC3, IGSF1, IGSF21, IGSF22, IKBKB, IL17RB, IL20RA, ILDR1, INPP4B, INPP5J, IQGAP2, IQUB, IRX3, IRX5, ISCA2, ITGA10, ITGB4, ITIH6, IVD, JADE3, KAT8, KATNIP, KCNC2, KCNN1, KDF1,
KDM4B, KIAA0319L, KIAA1958, KIF12, KIF16B, KIFC1, KLHDC2, KLK8, KRT18, KRT19, KRT7, KRTCAP3, KSR2, LCMT1, LLGL2, LMAN2, LMNTD2, LOC112694756, LOC730098, LRIG1, LRP2, LRRC46, LRRC51, LRRC56, LSR,
LYPD6, LYPD6B, LYPLA2, MACROD1, MAGED2, MAGIX, MAL2, MAPK13, MAPK8, MARVELD2, MARVELD3, MB, MBD6, MCCC2, MED25, MEN1, METTL25B, MFSD6L, MIA2, MIEN1, MISP, MISP3, MKRN1, MKRN2OS, MLPH,
MNMIP1, MOGS, MPHOSPH6, MPV17L, MREG, MROH1, MRPL49, MST1R, MSX2, MUC1, MYB, MYBPC1, MYCL, N4BP3, NAGS, NAPA, NAT9, NAXD, NBPF6, NDOR1, NDUFAF6, NEBL, NECTIN2, NEDD4L, NEIL1,
NEK10, NEK8, NFKBIL1, NHERF1, NHSL3, NLRP13, NLRP5, NLRP8, NMRAL1, NPAS1, NR2C2AP, NR2E3, NRIP3, NT5C, NUDT16L1, NXNL2, OBSL1, OSER1, OTUB1, OTUD5, OVOL2, OXLD1, OXSM, PACSIN3, PALM3,
PANX2, PARD6B, PATZ1, PCP2, PCSK4, PDZK1, PET100, PEX7, PGAP3, PGR, PHF21B, PHGR1, PHKG2, PHOSPHO2, PHYHD1, PI15, PIAS3, PICK1, PIGO, PIGQ, PIGV, PIH1D1, PILRB, PIP4K2C, PIP4P1,
PKIB, PKP2, PLA2G2C, PLA2G4F, PLAAT2, PLAAT4, PLEKHA6, PLEKHD1, PLPP2, PLPP6, PLPPR3, PLS1, PLXNB1, PNPO, POLB, POLR2H, POLR3E, POTEI, PPP1R14D, PPP1R26, PPP1R37, PQBP1, PREX1, PRKCZ, PRLR,
PROM2, PROSER2, PRPF19, PRPF31, PRR15, PRR15L, PRR36, PRRG2, PRRG4, PRSS16, PRSS22, PRSS50, PSD4, PYM1, QPCTL, QSOX1, QTRT1, RAB11B, RAB11FIP4, RAB17, RAB19, RAB25, RAB3IP, RAB40C, RAB6C,
RABEP1, RABEP2, RALGPS2, RANGAP1, RAP1GAP, RAP1GAP2, RAPH1, RASEF, RASSF7, RBM47, REEP6, REPIN1, RFX6, RHOT2, RHPN1, RLN2, RNF114, RNF215, RNF5, RORC, RPGRIP1, RPL41, RPS6KA1, RPS6KB2, RTN2,
S100A14, SACK1E, SACK1F, SACK1H, SAMD15, SAP30BP, SBK1, SCAMP4, SCNN1A, SCNN1G, SDR16C5, SDR39U1, SDR42E1, SEC14L2, SEC23B, SELENOH, SEMA4B, SERINC2, SERPINA11, SEZ6L2, SFMBT1, SGK3, SGSM2, SH2D3A, SH3BP4,
SH3GLB2, SHROOM3, SIDT1, SIPA1L3, SIRT3, SIRT6, SIRT7, SLC11A2, SLC16A11, SLC1A2, SLC1A4, SLC22A17, SLC22A5, SLC25A15, SLC25A26, SLC25A35, SLC25A38, SLC26A1, SLC26A3, SLC27A5, SLC35B2, SLC35H1, SLC38A1, SLC39A6, SLC3A2,
SLC44A4, SLC4A8, SLC9A5, SLITRK6, SMIM1, SMIM22, SMOX, SMPD2, SMPD3, SMPD4, SMPDL3B, SORD, SOWAHB, SPA17, SPAG6, SPATA20, SPDEF, SPEF1, SPINK8, SPINT1, SPINT2, SPMIP5, SPOUT1, SRARP, SRMS,
SRRT, SRSF9, SSH3, SSR2, ST14, ST8SIA6, STAC2, STAP2, STARD10, STARD3, STC2, STK16, STMND1, STRBP, STXBP2, STYK1, SULT2B1, SUPT5H, SUSD3, SWSAP1, SYNE4, SYNGR2, SYTL5, TADA2B, TARBP2,
TAT, TBC1D8, TBC1D9, TBX3, TCAF2, TCF25, TDRD5, TELO2, TESMIN, TEX264, TFAP2A, TFAP2B, TFCP2L1, TGIF1, TGM1, THAP7, THSD4, TIGD3, TIMM17B, TJP3, TKFC, TMC4, TMC5, TMED3, TMEM101,
TMEM102, TMEM125, TMEM141, TMEM183A, TMEM198, TMEM210, TMEM238, TMEM25, TMEM26, TMEM45B, TMEM54, TMEM61, TMEM62, TMEM63C, TMEM79, TMEM9, TMPRSS13, TMPRSS6, TNK1, TNK2, TOM1L1, TOX3, TPBG, TPRN, TRABD,
TRAPPC3, TRAPPC6A, TRIB3, TRIM11, TRIM13, TRIM26, TRIM3, TRIM36, TRIM62, TSPAN1, TSPAN5, TSTD1, TTC36, TTC39A, TTC6, TTLL9, TUT1, TXNRD2, UBXN11, UGT2B15, ULK1, UNC5CL, USP43, USP54, VAMP8,
VAV3, VDR, VMA12, VPS25, VSIG2, VWA2, WDR83OS, WDR90, WFDC2, WHR1, WIF1, WNK4, WWC1, XAB2, XBP1, YDJC, YIPF1, YJU2B, YPEL3, ZBTB42, ZBTB7B, ZC2HC1C, ZER1, ZIK1, ZMYND10,
ZMYND19, ZMYND8, ZNF101, ZNF107, ZNF16, ZNF165, ZNF19, ZNF256, ZNF273, ZNF296, ZNF3, ZNF324, ZNF396, ZNF444, ZNF446, ZNF48, ZNF552, ZNF554, ZNF587, ZNF606, ZNF652, ZNF687, ZNF703, ZNF773, ZNF92,
ZNG1C, ZNG1E, ZSCAN1, ZSCAN16, ZSWIM7, ZSWIM8, ZYG11A

Gene class: Breast - Breast glandular cells (cell type enriched in tissue)
